# regulation of cellular response to X-ray (GO:2000683)

Organism: Mus musculus
Source: miEAA, GO Annotations indirect mature

microRNAs (1):
- mmu-miR-1894-5p
